Cell type: Mesenchymal cells, Pancreas
Species: Homo sapiens
Database: singleCellBase
Papers: Batch effects in single-cell RNA -sequencing data are corrected by matching mutual nearest neighbors | A Human Pluripotent Stem Cell-based Platform to Study SARS-CoV-2 Tropism and Model Virus Infection in Human Cells and Organoids | Single-cell transcriptome analysis of tumor and stromal compartments of pancreatic ductal adenocarcinoma primary tumors and metastatic lesions
Tissue: Pancreas

Markers, PMID 29608177 (1):
- COL1A1 (collagen type I alpha 1 chain)

Markers, PMID 32579880 (1):
- COL1A1 (collagen type I alpha 1 chain)

Markers, PMID 32988401 (5):
- VIM (vimentin)
- SNAI2 (snail family transcriptional repressor 2)
- ZEB1 (zinc finger E-box binding homeobox 1)
- FN1 (fibronectin 1)
- CDH2 (cadherin 2)
